Organism: Arabidopsis thaliana
Source: AGRIS AtRegNet (part 2 of 4)

DAP-seq targets, PMID 27203113, continued:
AT2G36560, AT4G12060, HKL1, AT1G49200, AT4G06546, AT3G03170, AT4G36680, AT1G50575, AT2G28590, AT2G42720, AT3G56020, AT3G42445, LINC1, AT2G23700, AT1G48950, AT5G41620, U2.2, AT3G25190, AT2G22320, AT1G50570, AT5G20260, SAC8, AT4G31170, LTP3, AT5G32470,
ALD1, AT3G27884, TOPII, AT5G51980, AT1G69160, AT2G38590, LOS2, AT5G57950, UBC18, AT5G48465, AT2G28570, AT2G38995, AT3G62360, AT1G11608, PEN1, AT1G12530, AT2G15260, AT1G14260, AT2G27285, RH1, LHCB6, AT3G25680, AT2G03080, KAC1, AT4G24170,
AT1G64255, AT5G10650, AT3G27270, AT5G37170, ATARD2, FHL, AT4G05430, SOBER1, AT5G48900, AT2G37660, AT3G26050, AT4G24910, AT3G50170, AT5G60170, AT2G18630, AT3G07090, AT2G46100, RKD4, AT3G09000, AT1G54930, AT5G18470, AT5G35560, UCH2, AT4G33700, At1g78690p,
AT4G32700, AT1G77610, AGP31, AT1G36732, AT2G23100, BGLU31, AT4G16010, AT5G10750, AT1G27200, ELF5A-3, AT4G30620, PAP26, AT3G06750, IRX12, APA1, AT5G15780, AT5G40290, KCS7, LCR69, AT1G62020, AT1G49470, AT1G24240, AT1G03730, PES2, AT2G40711,
AT1G73180, AT1G75610, AT4G10450, UMAMIT16-psi, AT1G24320, XTH26, AT5G22320, TLP1, AT2G42460, AT3G29156, ATL3, AT5G57720, AT5G12470, AT1G16950, AT3G54520, AT4G27870, p24delta5, AT4G29790, AT4G04280, WRKY68, AT5G55330, EMB3113, AT2G26511, COL5, AT5G37220,
AT5G14260, AT3G29620, AT5G04920, AT3G59040, AT4G12735, AT4G05360, AT3G05746, TOE2, AT1G67420, MIR395d, AT5G11360, AT1G77890, AT2G28810, NF-YA3, AT3G30724, FRA1, AT4G29120, AT3G53980, AT5G01390, ABCG19, CYCB1;4, AT3G56060, EIF3C, AT4G21630, AT3G17060,
BNS, BCDH BETA1, AT5G44705, AT2G44830, AHBP-1B, TAFII15, AT2G39795, AT5G66290, STH, DET1, AT4G33170, TRM20, AT2G21560, AT2G17115, AT4G31985, AT4G18975, MEE53, AT4G01930, AT4G17020, AT5G21105, AT3G51470, AT5G27770, AT2G43800, AT5G13400, AT4G12100,
AT1G26300, AT3G24750, AAP4, CPSF30, CYC3B, AT5G24760, AT3G58420, AT5G04730, AT1G25390, AT1G71870, AT3G62520, VCL1, AT5G04480, ROT3, AT1G16220, MPK20, AT1G59960, AT5G12120, AT2G31540, CSK, AT1G26650, AT3G53940, AT5G26610, AT1G73650, AT2G20230,
AT5G01670, AT1G70270, AT5G60400, CRT3, EMB3136, AT4G26240, LCV3, AT5G07940, AT2G43445, MAA3, AT4G03150, GLU2, AT3G50610, AT2G32730, APR1, AT1G76530, AT4G04270, AT5G38220, EMB3135, AT1G28040, AT3G50625, PSL4, AT3G08020, ENT7, AT5G50995,
NOI, RAN1, AT-HSFA7B, PPX2, NPQ7, SSL2, AT5G13470, NUDT8, AT2G46493, PRL1, MIR778, RPM1, AT2G25760, AT4G12580, LTO1, AT2G21340, AT3G03510, AT5G47800, AT3G48070, AT4G11120, AT4G20430, PME1, ALDH10A8, RSY3, AT5G36290,
HK2, ATHM3, AT5G61990, AT5G53940, AT2G38905, AT4G35240, AT2G17970, AT1G11060, CSLA11, AT1G62760, AT2G16005, AT3G03970, SFP2, NLP1, PSP, AT5G63930, KP1, AT5G65740, AT1G77200, AT1G01725, AGL17, ZAR1, ERG28, AT5G53451, AT5G42620,
AT5G24940, UBC33, MIR839, AT5G19940, IIL1, AT1G16025, AT2G28970, AT5G07970, AT3G03610, AT4G38350, AT3G01705, AT5G14770, PFD1, GAUT7, AFB5, AIR9, AXS2, AT4G14090, AT4G18282, AT3G28350, AT2G23945, SMU1, AT3G01345, AT4G32605, mMDH1,
CIPK26, bHLH11, AT3G25090, SDG14, EMB1467, ATCHX13, MAF3, YSL7, CPN20, AT3G03000, ARL2, AT3G43930, LBD7, AT1G26940, AT1G61780, AT2G14910, AT2G45010, AT2G42310, PAP3, FNR1, ARI8, AT2G21680, AT2G11970, AN, AT3G20350,
AT5G66052, MIR864, AT4G19420, AGP4, CFM3B, AT3G26440, SULA, AT4G03200, CYP79B3, RABC2b, YAK1, AT5G11460, FBA1, AT3G15010, AT1G13000, TOPP6, VPS25, PP2-A7, VIIIB, ZF1, APC4, AT5G56560, VPS45, PTB2, AT1G33110,
AIM1, NDB2, AT2G44760, MYB56, AT5G66455, AT4G03570, AT4G24600, AT4G15000, GDU3, AT5G27010, GAMMA CAL2, AT2G14255, AT5G07800, AMT1;2, AT1G75210, UXS6, AT1G06980, AT3G47080, emb2458, ATG13, ZIP8, AT3G56920, DEG11, TET2, AT2G22230,
AT2G16000, COB, AT4G12700, AT5G24370, AT1G37037, ERDL6, AT4G34412, AT3G42174, CBSX5, OFP13, AT1G18410, AT2G23270, AT4G23770, AT5G52580, AT5G36160, AT5G26600, AT1G11470, AT1G75560, UMAMIT36, SYTD, AT2G10265, AT5G57070, AT4G02840, RHM1, AT3G29772,
XND1, AT5G40270, AT5G20030, AT4G24590, PP2C74, AT3G60700, AT4G35905, ESD4, AT5G53310, CHUP1, AT2G17723, AT1G60900, AT5G25450, FMO1, AT3G21360, AT3G23900, AT1G15370, AT2G16230, COP1, AT1G53450, HIPP22, AT4G27580, AT1G75370, RSL2, AT1G72840,
SPK1, AT1G22750, CKA2, EMB1674, AT4G16465, AT1G06750, AT1G67570, TWD1, ILR2, AT4G28160, AT4G31240, NCLPP7, EXPA2, AT5G19095, AT4G24440, AT3G57970, ZIF1, AT3G11130, AT3G49650, ICK3, AT1G23710, AT2G26920, SARD1, GLDP1, AT3G04150,
AT3G01810, FAR1, AT1G73170, HDA15, AT1G32810, AT1G75590, AT3G26750, AT1G01910, AT3G16010, AT3G44700, AT3G42550, AT1G60995, AT5G20940, AT4G17470, ANT, AT2G35820, KUP7, AT4G19530, PERK10, AGD5, AT3G59670, AT3G49051, PSBP-2, AT3G20680, AT3G49080,
AT5G46560, POP2, AT5G08660, AT1G74680, EER4, AT5G07685, AT4G11900, ROD1, MORF9, VIP1, AT3G21755, AT2G29628, AT3G01890, MRU1, AT2G29360, DIS2, AT1G34350, AT1G14570, PKS1, AT3G49551, AT3G57320, CTF7, AT1G30016, AT5G09630, AT5G20290,
ZW18, AT1G48510, AT4G18400, AT3G58050, AT2G23710, AT4G33890, MOT2, AT4G01535, AT3G20850, AT5G39473, AT3G09035, MAP1C, HB53, ATJ6, UBP21, ARI7, AT5G15550, AT5G24320, SHV2, AT2G24761, AT5G26731, AT4G35987, AT2G40270, AT5G35320, MRN1,
AT2G37200, PRR9, CKL2, AT5G48650, AT4G13970, AT4G26790, AT5G44090, AT4G10655, UBC27, AT1G36050, AT4G17512, CIP4.1, KAPP, AT4G14260, AT1G18700, AT2G22905, TMK1, KNAT4, URED, RAD52-2, AT5G06940, AT3G28040, PLP8, VTI1B, AT3G19035,
VND7, AT2G14370, AT4G37130, CYCB2;3, PKDM7D, AT4G13760, AT5G19150, AT5G42940, PEX11A, MAP2A, AT4G16630, CSTF77, AT4G05591, AT1G04090, AT3G17450, AT4G08455, AT3G08570, AT2G34840, AT5G19250, CNGC19, ABCC7, AT3G04140, AT2G37220, AT3G23930, LCR37,
AT1G55675, APRL4, AT1G49230, AT2G11800, MKK3, AT2G23450, AT4G29440, AT2G17810, AT1G52315, AT4G28370, AT1G47520, AT5G43620, ABCG16, DEP, AT4G34750, AT2G19910, PDF1B, AT4G12830, GTE8, AT3G02100, LST8-2, AT3G14981, TBL30, AT1G73320, GLR1.3,
PRHA, AT4G05073, AT4G21445, TPPI, NFD5, HSD3, AT5G35915, AT3G24760, SPS2, BAN, MBD11, NHL2, AT4G08867, GLL22, AT4G11200, AT1G15760, AT2G24300, ATSRL1, eEF-1Bb1, emb2734, AT5G20880, AT4G29030, MIR781a, ARA4, AT5G20120,
SC35, AT3G45310, AT1G77765, AT3G09190, AT3G10195, AT2G25720, AT3G11420, AT5G61865, AT1G28500, AT4G32870, AT5G16380, HDG12, AT1G65090, AT2G27200, AT5G10960, AT5G66390, AT3G03010, AT1G23330, NAD-ME2, AT1G56640, AT5G12900, AT1G20380, AT3G15090, NIK3, PUB12,
HSFA2, FEZ, AT5G14790, AT1G53220, XID, AT5G02450, ARPC1A, AT5G43960, AT2G19400, LSH7, DEK1, LAX2, AUG6, PUB25, AT3G58590, AT1G73850, AT1G27890, AT5G07625, RIE1, AT5G56865, AT5G19740, PI4K GAMMA 1, PHS2, AT2G02835, IMPA-4,
AT1G75230, AT5G65120, CESA6, AT1G65500, RAP2.6, AT1G26800, AT1G05840, AT1G50950, PPD6, AT2G01023, AT5G51130, ABCG39, AT5G40400, AT5G60370, AT1G45015, EXPA4, AT2G20500, PIP3, HVT1, AT3G21295, AT5G52930, AT1G56120, AT2G07791, AT3G02120, AT3G15980,
AT1G52750, AT1G61620, RLP24, AT2G01460, RLP12, AT1G63310, CXE17, MAG2, AT3G54470, MIR398a, AT5G55896, AT5G34840, AT5G42203, AT1G41860, AT4G34215, AT2G23840, GLT1, PAPS1, AT5G46520, E2F3, SMAP1, AT3G29300, NRP1, AT1G65570, AT4G08530,
FTRA1, AT1G16650, GDU4, SIM, SAC51, AT2G24440, AT5G47830, UMAMIT35, VIM1, AT4G34910, AT4G14165, ArRABA1h, AT1G26410, AT5G58900, FP6, AT1G34160, AT3G61700, BBX31, AT3G49060, GP ALPHA 1, AT3G41979, HVA22J, AT4G31810, AT2G08986, AT1G62310,
AT4G30170, AT3G13610, DOT4, AT5G05180, LINC4, KTF1, GTG2, AT1G48330, AT3G45770, ETR2, AT5G41130, RR20, AT3G57370, DGAT3, ASE1, AT2G37700, SGF29a, AT3G08930, NAC060, CTF18, FLP, AT1G33709, WRKY18, ABCB6, AT1G29660,
OASC, ATVPS33, PERK15, GC1, BGLU24, PAP24, AT3G30848, AT4G23860, CYP72C1, PIL5, RPS13A, ACA2, AT4G27620, AT3G14395, AT3G10185, PEN3, AT4G14990, EMB2719, AT3G08790, NPSN12, AT2G11620, AT2G40400, CHR34, AT4G17560, AT4G20000,
AT3G28450, CYP71A16, AT2G18090, emb1967, AT3G53870, PFK5, HISN5B, AT1G53180, ATM, UBP25, AGL41, TRANS11, EMB2762, WDL1, COP8, AT2G25780, AT2G19340, AT3G25550, AT1G15250, AT4G18320, LPA2, PREP2, AT4G28900, AT1G53815, AT1G15240,
SOS3, GS2, AT3G53930, UBC37, RLP23, GPX3, AT4G24860, VAG2, AT1G52930, AT3G07760, AT3G04500, BAK1, RABH1a, AT3G21030, CB5-D, AT2G26970, UAP56a, AT1G62045, GRX4, AGL79, Phox2, AT5G47920, SNRNP-G, AT1G77030, AT1G51750,
AT3G31460, CNX1, G-TMT, AT5G47060, PCN, AT4G17420, XPL1, AT1G22510, MYB112, TAF13, SCL3, AT3G54150, AT3G23040, AT5G15080, AT1G23230, AT5G41800, AT5G17560, AT1G13230, AT5G64130, AT1G66610, MMD1, AT5G22810, AT5G21940, ZAP1, AT5G48710,
AT4G03460, RHON1, AT4G38670, AT5G62930, CYSB, AT1G27570, AT1G58110, AT5G62030, ABCG42, GAMMA-TIP, CRK23, MTO3, AT1G71950, AT2G37195, MIR824, AT4G31330, AT1G13990, GATL3, GTE3, ENP, AT1G19960, AT3G60760, AT3G28400, AL7, NHL12,
AT3G13403, SHH1, AT5G65540, AT3G42794, ATZW10, AT1G44941, AT2G43420, AT1G55700, AT3G60770, AT2G06750, AT5G60380, FBH4, AT2G20930, AT3G56410, ARA-2, AT3G47410, EMB2768, AT4G08134, AT5G05210, WRKY21, AT3G50210, AT3G45620, AT4G09840, AT5G05320, SPA3,
AT1G12990, CYP705A9, AT1G06200, FAB1A, AGL49, PATL1, AT4G28650, FPA, AT3G30460, AT2G03230, AT1G34360, AT1G66130, MYB30, AT5G52495, RAD4, AT1G11620, AT1G09710, AT1G05450, EXPA17, WRKY50, AT1G76200, AT5G12410, AT2G02550, AT2G03250, CCR1,
MYB25, RGTB1, AT4G31615, AT1G68960, VHA-A1, AT1G65490, AT3G45750, TPX2, AT1G51310, FIP1, AT3G12260, AT5G60680, AT3G12130, AT5G09670, LEJ1, POLA2, AT4G18870, AT5G03400, CCT, AT2G37478, AT5G35400, EME1B, AT2G19140, CAS1, AT5G54400,
AT5G53144, AT1G29470, SVL2, AT1G07220, AT2G47880, AT3G25210, AT1G66330, KAN, QWRF2, VAR3, AT1G73350, AT1G56290, AT1G31220, AT5G07950, AT2G36854, AT4G17840, AT3G24230, PRD3, NACA2, AT5G20370, ARR11, CAT9, CYP707A3, AT1G15860, AT5G14610,
AT3G44410, AT3G25570, AT3G62790, PRMT11, AT1G16770, STE1, AT2G17670, DRB4, AT4G10170, AT1G17450, AT2G28150, AT5G16430, AT5G51730, AT3G17030, AT3G44150, AT1G66630, AT3G24670, AT4G10600, DEG6, ZFN2, ALPHA DOX2, AT1G56130, HOL3, AT1G14810, AT2G37470,
AT1G53233, AT1G32730, AHA10, AT3G23840, UBQ9, LAP1, AT1G36992, BOP1, AT4G32930, EMB2656, SHI, EB1C, AT3G54310, AGO7, AT3G30705, NodGS, HMT3, PDIL2-2, AT2G14570, AT2G14793, AT1G63140, AT1G51120, TRXF1, AT2G30350, AT3G59020,
AT1G78895, AT2G26500, AT5G22480, AT4G02930, AT2G17940, AT3G30390, AT4G22720, AT1G50980, NAC042, RUS4, LACS3, AT4G30240, AT1G20170, MIR169c, AT3G25290, AT4G25660, AT3G20010, AT2G29210, CYP708A1, AT3G28790, OLEO2, ATCHR12, AT1G56350, AT5G62900, AT3G07590,
MAN7, AT1G27671, KIN10, AT1G40104, AT1G43920, SYCO ARATH, AT4G04313, VLN4, REF4, LBD27, AT5G25430, AT1G67050, TRM19, AT3G43740, ARFB1C, TGG1, YUC3, AT2G24230, AT3G17230, AT3G59170, AT5G61835, APK3, AT1G03040, FY, LOG4,
AT3G31365, AT1G02074, AT5G17280, RCA, D6PKL1, GGPS6, MORF1, AT5G55840, AT1G78915, AT4G08170, PME2, MYB16, AT1G33870, KCS19, AT2G39865, CYP71, AT3G60790, AT5G50840, AT3G46382, AT1G43180, AT3G10820, UNE6, AT4G10110, PAH2, AT3G16070,
BSK7, AT5G45350, AT5G05240, AT5G52660, MLO11, iPGAM1, EM1, AT4G31320, MYB108, AT3G32091, AT2G31820, SNAP29, AT5G56590, YY1, WAK2, AT1G69340, MVD1, HAC12, AT5G64850, DRP4D, AT4G29850, AT1G50620, AT3G45740, CLV1, AT2G03960,
AT4G16855, AT4G38810, AT1G21300, PDH-E1 BETA, AT1G56020, BAM1, AT1G19030, AT4G07932, AT2G24791, AT3G42910, RGS1, AT1G77260, AT2G42340, AT5G49430, RCD1, AT2G15045, AT4G05087, AT2G07521, AT4G00070, AT3G52480, AT5G66860, ABIL1, LAC1, HAC2, AT1G30473,
AT3G11720, AT5G67430, AT4G08096, AT1G60070, emb2410, AT4G23840, AT5G51795, AT4G00585, PPT1, AT5G63220, AT5G60000, AT1G33970, AT1G30475, AT1G77500, AT1G72430, AT5G65220, AT5G13920, BETAG4, AT1G65481, MYR1, AT5G55670, AGL91, HMGB5, AT2G41870, AT1G65120,
AT2G47790, AT3G55252, AT1G17400, AT1G02180, AT4G13400, AT1G29240, AT2G43160, AT4G01110, AT1G11200, AUG2, DPA4, AT3G08620, AT4G17914, AT2G28080, BBX17, AT5G52680, AT2G31370, AT2G07880, CYCD2;1, PAE2, ABCI14, BMY3, AT2G36410, AT5G52530, JAZ3,
AT2G24370, E2F1, MAKR3, AT4G30500, AT5G24350, ARP2, AT4G01230, AT3G45110, AT5G20060, AT1G24640, AT1G20790, AT5G55060, AT1G61310, CYP97A3, ZPR3, AT1G14688, CER10, AT2G24030, AT4G31150, AT1G62420, AT4G28410, Y14, AT5G38490, AT3G59730, AT1G30845,
AT2G04220, AT1G11125, AT1G69480, DDI1, BHLH101, ELO3, AT3G16230, AT1G03830, AT4G03827, AT2G14600, GSTT3, AT2G01720, AT1G74840, CYC1BAT, AT5G64120, NIK1, TIM44-2, EMB975, AT3G08630, CPK9, DRD1, MLO9, AT2G30190, BCCP2, MBF1C,
HMGB4, bZIP23, AT3G07510, AT1G77270, SPL1, AT5G11750, HY2, CYCB2;4, CYCD3;2, AT5G57330, PMS1, GATL5, AT1G35663, AT3G52170, AT4G23515, AT5G51890, AT3G62580, TED7, AT3G17900, AT5G28765, SKP2A, GSTU22, AT2G07550, AT4G22750, GID1A,
GLYI8, AT5G12323, AT3G20530, AT4G08910, AT5G19890, AT4G01210, AT3G49640, AT1G22700, AT3G61950, AT5G15010, AT2G15750, AT1G30940, NAT7, PIN1AT, ALDH10A9, AT1G32120, AT4G26020, NAC057, AT1G80020, AT1G11410, SPS1F, AT3G19620, AT1G34580, IRE1A, PIF4,
MYB111, AT5G12000, CYP86C1, CYCB1;1, PSD1, AT1G62370, AT3G21120, AT4G12240, AT2G02660, AT4G06556, ASY2, AT2G03430, SBI1, TPR2, AT3G27240, AT5G63190, AT1G06420, CYP71B17, AT2G02050, AT5G37610, AT4G28070, NUDT24, AT3G05670, AT4G21820, NADP-ME1,
NF-YB6, AT1G65550, REV3, CYP78A9, AT1G25460, AT5G45320, AT3G20180, AT5G43120, JOSL, AT1G11480, AT3G19340, APK2A, AT2G14950, CLPS5, CAX2, OSB3, AT2G25970, AT4G16267, AT2G45820, AT4G26220, AT5G13917, GFAT, AT4G17140, AT1G33320, AT3G50640,
AHP5, AT2G37150, AT2G25430, AT4G30993, AT3G33070, AT1G31983, AT4G29360, APT4, SRF6, FEY, AT1G50790, MMT, AT5G53440, AT3G19950, BST1, AT5G17610, AT2G33300, AT3G28570, AT1G35480, CYP705A6, AT5G48790, AT5G56240, AT1G33490, AT2G25690, AT5G14020,
TIP, AT4G17810, CML43, SCL33, BETA-TIP, AT3G15650, AT5G38160, AT5G28050, KDR, SDG29, AT5G64180, AGD4, ASA2, AT3G28370, AT3G42420, NTRC, AT5G57730, AT3G12290, AT1G69350, AT2G18150, AT1G30455, AT1G55615, AT4G04360, AT4G30970, PAP1,
AT2G40720, AT1G35820, MNS3, ABF3, RAC10, AT3G17998, pde194, ROP2, AT4G24110, GID1C, AT2G44260, TAF5, AT1G12380, AT5G49260, ACT3, TOP3A, ATMDAR2, AT2G40660, AT4G18540, AT5G43870, AT1G51290, AT3G54830, AT1G37100, AT2G35920, AT4G11970,
AT5G15820, AT5G27470, LAP2, AT3G54804, AT4G34320, AT5G39980, AT3G48380, DAZ2, ILL6, NUDT7, AT2G15910, AT3G57030, NPR3, EMB3144, AT3G09760, AT4G21620, AT1G32090, PTR1, AT5G54560, AT1G63950, AT1G69400, AT4G32580, CYP705A19, AT5G16920, AT1G27850,
LOS4, AT1G74640, LUP5, AT2G41250, PGSIP8, AT1G17960, FAC1, AT5G53910, AT1G63530, TON1A, AT1G77650, TOM20-1, AT4G13215, RCN1, AT5G49760, AT4G08106, AT4G28330, AT5G26200, AT3G44800, AT3G43830, AT3G38525, AT2G21460, PFA-DSP1, AT5G15845, CDKB1;1,
MEE44, AT5G37340, AT4G13130, GPX5, LGO, AT1G23980, AT3G60450, AT5G62760, AT2G25300, AT2G34315, UCH3, AT5G35570, AT5G35526, AT4G20362, AT3G24850, NMT2, AT2G30050, AT4G12915, AT4G09970, AT4G07516, AT5G67385, SUP, IQD27, MEMB11, DPE2,
AT3G60690, AT3G22410, AT3G29410, HKT1, AT4G14190, BBM, AT1G80290, AT4G31210, ENT4, AT5G15620, AT1G73950, EGY1, SCRL8, AT5G58280, AT1G71691, AT5G28776, AT3G11510, AT2G15780, PRP3, AT5G41030, B ALPHA, AT2G32415, OZS1, ERF4, TFIIS,
AT3G07460, AT1G63070, AT2G44090, RCI3, AT5G67290, MEMB12, AT3G07310, TRFL7, AT1G30240, AT4G18230, AT1G44382, MIR172a, AT2G16990, AT2G39855, AT5G16720, TBL1, AT1G71290, emb1507, AT4G14740, AT2G38690, SHL1, AT1G27040, AT5G21060, CPK23, STZ,
SETH5, AT3G04903, AT1G02290, AT1G23700, AT4G04180, MIR850, AT3G22560, RAC3, AT2G05970, NAC046, SLP2, AT1G67910, AT1G17330, AT4G28380, BAT1, AT2G27670, U1A, ABCG6, GA1, AT1G80120, AT5G48740, DGR2, EXLB1, AT5G16700, AT5G55950,
AT5G17910, AP4.3A, AT1G50050, ENODL11, AT2G05786, AT1G47860, AT4G37240, AT4G06482, AT4G29770, TXND9, AT1G27100, AT1G12930, AT5G24180, AT5G52280, AT3G02290, EMF1, AT1G79620, AT4G15890, PUB43, MAPKKK9, AT1G19485, AT5G65687, AT4G08140, NAR1, PME3,
UBC5, NIP3;1, AP3, AT2G05770, BRX, GulLO3, PSI-P, AT1G78865, AT5G05550, AT3G46490, AT4G30090, AT5G32623, AT3G46875, AT4G39600, BZIP27, AT2G37050, PECT1, AT5G14880, AT3G57350, HINT3, AT5G01300, AT1G07020, HSFA1E, RHB1A, AT2G12408,
AT5G27850, AT3G28140, AT1G73490, AT1G68710, AT2G20410, AT3G33530, AT3G06440, PLA2-DELTA, AT3G62560, AT3G09800, RALFL25, AT5G66180, ATMYC1, SUB1, AT5G06890, AT4G36270, BRL3, AT1G48180, AT3G11870, MIR825, AT1G16500, AT4G01935, AT4G15940, AT5G13980, AT5G38037,
AT1G26730, TIP2;3, RS3, AT1G09690, LSM3A, UGP3, AT5G40640, PGIP2, cICDH, AT2G47310, AT2G25480, ZIP3, AT5G01210, XCP1, AT3G28715, AT2G45220, HB26, MUM2, AT4G37530, PDS3, AT4G11385, AT3G18870, AT2G17920, LAC17, AT4G15840,
AT2G28790, AT2G07090, AT5G48610, CNX2, AT5G12190, DIM1A, CRLK1, UBP12, AT1G33190, HCF244, AT5G61495, MTSSB, AT5G03345, ECT4, AGL14, AT1G31910, UGT73B4, AT3G49320, NAC047, AT4G26450, RMI1, AT3G05700, AT2G38600, P5CS2, AT2G27935,
HCF208, SCAR2, AT1G53430, EMB2752, AT1G62095, JAL34, AT5G02210, AT3G43230, PKS4, AT2G40630, AT5G11940, GSTU24, IGMT2, AT4G20920, MED21, AT1G42570, AT1G35560, AT1G15030, AT5G13560, AT4G08790, C/VIF1, AT2G07410, AIRP2, AT3G07190, AT1G29490,
AT3G49601, AT4G34588, AT3G62450, AT1G77340, AT3G54210, AT1G57730, SLG1, AT5G10310, AT3G44212, AT4G08750, AT1G33700, AT5G03350, PGP1, THO2, AT2G23680, emb1273, AT1G53050, AT3G48960, CYCA2;1, AT1G47810, ABCA1, PHYE, AT4G26485, AT2G24110, AT5G07640,
CLE25, TBL19, AT1G66990, AT1G68470, AUF1, AT4G32920, AT5G24260, AT3G22180, AT3G59940, AT3G43571, AT5G34602, ICK5, AT1G10320, AT1G25570, PYL12, CHX21, AT4G32530, AT1G63210, HMG2, AT3G26730, AT1G76140, RAB28, AT2G03780, AT5G59400, AT3G27845,
CRF11, AT5G61445, RPL18, AT1G71360, AT3G01490, VPS34, AT3G04590, AT4G09340, ETL1, AT5G46120, YSL3, ftsh3, EDA8, AT5G43415, AT1G68970, TBL8, AT5G43211, AT2G24592, AT4G31430, ACA9, AT3G20900, TEM1, DOF4.4, AT1G03520, AT4G34270,
AT5G62780, AT5G22430, USP, AT1G22600, PLC4, AT2G45120, AT3G58700, GAMMA CAL1, CLASP, RPT2, AT5G33402, AT5G01225, SDP6, BGLU6, AT5G25520, AT5G12400, AT4G11030, AT5G46020, AT5G19510, AT1G14010, AT2G42370, AT1G06790, MS5, AtS40-3, AT3G02560,
AT2G14070, AT2G41730, NRT1:2, AT1G26320, TRE1, RAS1, AT3G47180, AT5G47890, AGAL2, AT5G10770, AT5G56325, AT2G17150, AT1G55750, AT3G52870, AT1G33420, AT1G76570, MTA, SEC6, AT4G32640, EXGT-A3, AT1G12663, AT3G56270, AT2G19280, CYP79C1, AT5G15940,
RL1, AT1G29250, AT2G14730, UMAMIT22, NIP2, AT5G22170, AT2G23093, HB21, AT5G48940, AT1G71865, AT1G71900, AT5G53730, GSTF7, MAN2, NF-YC3, AT3G03770, ABCG3, UGT76D1, AT3G01310, AT3G32925, AFB3, NRPD1B, AT5G45210, IPP1, BBX19,
ATE2F2, SAT32, AXR4, AT1G21738, XTH3, AT5G37475, AT4G39060, AT5G54067, AT1G54926, ATMAK3, LSH6, TIC110, AT5G03668, AT1G15200, AT3G47550, PPOX, VAB2, AT2G24880, AT1G67850, AT3G55140, SBP2, HEMA1, PTAC5, AT2G43140, PSAT,
AT4G37710, AT2G27060, NDC1, TUA6, AT2G16250, AT5G60730, AT5G26760, ANK6, DAG1, AT3G66654, AT2G38900, ACL5, AT5G47180, GATA27, FLA7, DIN11, IDD14, XTH15, RDH2, AT1G30750, AT2G15160, HINT4, AT4G04404, AT5G32241, AT1G68735,
DUF4, AT1G22720, ARA6, ZPR4, AT3G62860, AT1G22030, BGAL3, BZO2H3, PHT1;3, AT4G08264, AT5G40810, AT1G53710, AT2G19240, RUXF, XTH32, AT4G22360, RXF12, AT5G23900, AT1G54200, WRKY28, SDR2, AT5G26630, AT4G34960, ALA2, AT2G03610,
XIH, AT1G02110, AT3G42256, ATCSLB05, AT3G53630, AT5G07040, AT1G53543, AT5G20860, AT4G25610, ARI3, AT2G15380, HPR, AT4G06638, MIR400, ARFA1F, GLR2.6, AT2G35170, AT5G45120, AT5G53110, PHS1, EMB1968, AT1G72390, AT5G64220, BGLU33, AT5G55900,
AT3G42600, AT5G35780, AT3G61090, AT2G16690, AT1G44542, WSIP2, AT2G20720, AT3G16020, PP2C52, AT4G16444, AT3G57950, AGL12, PDIL5-4, GATL6, AT2G28090, RGTA1, AT1G28690, AT2G22795, AT1G26330, AT5G35290, CNGC9, AT3G10430, NAC103, AT5G07730, NRS/ER,
RKD2, AT1G06720, MYB3R-4, AT2G41390, AT1G22060, ATL15, AT1G63480, CLE17, AT4G14480, HAP13, GATA15, AT4G16770, AT2G40980, AT1G79070, ACA10, RPL15, CYP711A1, AT3G43352, ARPC4, SBE2.2, AT4G27340, NCED3, NGA1, EMB3103, AT4G34420,
AT5G48335, AT1G13920, AT5G45290, SYN4, NAGK, AT2G28370, AT1G21370, AT5G05190, AT1G10820, AT5G64430, AT1G67250, AT3G11964, AT3G48205, AT2G41760, AT2G27385, AT3G14250, AT5G51300, GAMMA CA1, AT2G42050, AT1G18170, AT3G48830, AT4G33370, AT4G38410, AT4G09880, DML1,
CYP71B12, AT5G61750, AtPOT1a, TOP6B, SCL30, POK1, AT1G17350, AT3G05640, AT5G16210, PRMT4A, AT1G69030, AT1G79529, AT4G02220, AT1G13050, RHD6, AT3G19870, BBX18, AT5G09770, AT1G18660, TBL28, VPS9B, AT5G46150, AT3G53330, AT2G37400, AT1G08530,
AT4G04730, SCI1, AT5G36210, CYP709B3, ECH2, AT3G30743, AT2G27830, AT5G12043, COR15B, AT3G18420, AT1G11330, AT2G25950, AT5G65040, AT5G63270, AT5G07670, cPT1, THI2.2, AT5G28073, AT2G16360, AT1G69860, AT5G14840, AT3G24070, AT4G14746, AT3G06433, AT5G14602,
AT1G78030, FLDH, AT1G10180, AT2G47440, CYP77B1, AT5G36100, AT3G13770, MYB45, AT4G29970, AT3G23450, AT1G31166, AT1G62550, MYB78, CVP2, XBAT31, AT5G46450, AT2G44735, AT1G22860, MSL4, Phox3, AT2G36810, AT1G29030, LpxA, AT5G56410, AT4G34065,
AT2G39130, ASHR2, AT5G29577, AT5G10990, RP1, AT4G32330, CYP735A2, AT2G16140, AT1G72410, AT5G19700, AT4G16380, AT1G05835, KCS13, SPA2, PRL, PFK6, AT1G04880, AT4G34310, UMAMIT21, AT3G25545, NdhL, AT4G28690, CSY1, CYP82G1, LHY,
AT1G63220, EXT-like, AT1G73240, AT3G16670, AT4G29990, EXL6, AT2G11820, AT4G04925, AT1G67350, AT1G71420, AT3G51670, DCL2, AT5G27950, AT3G02960, AT5G51770, ARD4, MAF1, AT4G08151, AT2G15220, PGR5-LIKE A, AT1G29950, NAC014, AT3G15534, AT5G65440, AT2G07640

Transcription factor: AT3G60580
